Organism: Caenorhabditis elegans
Source: WormEnrichr library GO Biological Process 2018
Set type: genes annotated to a Gene Ontology biological process

Genes (16):
- adm-4 (Disintegrin and metalloproteinase domain-containing protein 17 homolog)
- aph-1 (Gamma-secretase subunit aph-1)
- aph-2 (Nicastrin)
- gldi-1 (NLE domain-containing protein;WD_REPEATS_REGION domain-containing protein)
- hlh-25 (Helix-loop-helix protein 25)
- hlh-27 (BHLH domain-containing protein)
- lag-1 (Suppressor of hairless protein homolog)
- lin-12 (lin-12/Notch intracellular domain)
- lin-22 (Helix-loop-helix protein lin-22)
- lip-1 (Dual specificity protein phosphatase lip-1)
- mib-1 (RING-type domain-containing protein)
- pen-2 (Gamma-secretase subunit pen-2)
- sel-10 (F-box/WD repeat-containing protein sel-10)
- sel-12 (Presenilin sel-12)
- sel-8 (Protein lag-3)
- sup-17 (Disintegrin and metalloproteinase domain-containing protein 10 homolog)

Set: Notch signaling pathway (GO:0007219)
